# Triploidy syndrome

Organism: Homo sapiens
Source: DisGeNET, all sources
Class: Disease or Syndrome

Score below 0.1, mostly text-mined (42):
TP53, CDKN1C, PAPPA, CORO1A, H3P47, ACACA, ACHE, AFP, AR, STS, CENPA, CSE1L, CTNND1, DMRT1, GAPDH, HTC2, KRT5, MKI67, MYC, NGFR, PCNA, PGD, RMRP, SET, SNRPN,
SRY, STATH, TSPY1, AP1S2, BCAR1, BMS1, ABCB6, RASSF1, LGALS13, PCDHB@, PDXP, MIB1, KHDC3L, TSPY3, TSPY10, MICA, TMX2-CTNND1

UMLS: C0333693
